# oxidases

Organism: Homo sapiens
Source: Harmonizome dataset GeneRIF Biological Term Annotations
Set type: biological term
Association: gene-biological term associations from literature-supported statements describing functions of genes
Measurement: association by literature curation

Genes (27):
CYBB, DUOX2, DUOXA1, TSC2, NOXO1, AOC1, LTBP1, KDM1A, LOXL1, UTS2, LOXL3, EIF4EBP1, MAOB, CYBA, SSH1, SRC, AGT, PRKN, DUOX1, CFL1, RPS6KA1, DUOXA2, NOX1, MAOA, NOX3,
EPAS1, RAC1
